Organism: Mus musculus
Source: miEAA, miRTarBase mature

microRNAs (3):
mmu-miR-129-5p mmu-miR-706 mmu-miR-3095-5p

microRNA set: Kcnj15
